# normal chromatin silencing at rDNA

Organism: Schizosaccharomyces pombe
Source: PomBase single-locus phenotype annotations

A transcription regulation phenotype observed in the vegetative growth phase of the life cycle in which chromatin silencing in at rDNA is normal (i.e. indistinguishable from wild type). Chromatin silencing is the observed effect of processes that repress transcription in a region of the genome that is normally assembled into heterochromatin.

Genes whose perturbation gives this phenotype (1):
- pob3 (histone H2A-H2B chaperone, FACT complex subunit Pob3): pob3delta (deletion, reporter gene assay) PMID:17614284

Identifier: FYPO:0008265
Parent terms: is a normal chromatin silencing
